GO term: endoplasmic reticulum tubular network organization
Species: Xenopus tropicalis
Database: Gene Ontology annotations
Description: A process that is carried out at the cellular level which results in the assembly, arrangement of constituent parts, or disassembly of the endoplasmic reticulum (ER) tubular network. The ER tubular network is the ER part that that has membranes with high curvature in cross-section.
Identifier: GO:0071786
Synonyms: endoplasmic reticulum tubular network organisation; ER tubular network organisation; ER tubular network organization
Parent terms: is a endoplasmic reticulum organization
Child terms with annotated genes: endoplasmic reticulum tubular network formation (3); endoplasmic reticulum tubular network maintenance (1); endoplasmic reticulum tubular network membrane organization (4)
Aspect: biological process
Evidence codes: IBA biological aspect of ancestor; IEA electronic annotation; ISS sequence or structural similarity

Genes annotated directly (2):
- lnpk (lunapark, ER junction formation factor): acts upstream of or within, IEA | involved in, IBA
- retreg3 (reticulophagy regulator family member 3): acts upstream of or within, ISS

Genes annotated directly: involved in, IBA (6):
- reep1 (receptor accessory protein 1)
- reep2 (receptor accessory protein 2)
- reep3 (receptor accessory protein 3)
- reep4 (receptor accessory protein 4)
- tmem170a (transmembrane protein 170A)
- tmem33 (transmembrane protein 33)

Further genes annotated to more specific terms (5):
rtn3, atl2, zfyve27, rtn4, atl3
